Carcinoma of Male Breast
Homo sapiens, Enrichr library DisGeNET

Set type: genes associated with a disease
Resource: https://www.disgenet.org

Genes (57):
AR, BRCA1, BRCA2, BRCA3, BRIP1, CA12, CA9, CCND1, CDKN1B, CGA, CGB3, CGB5, CGB8, CHEK2, COX11, CPD, CYP17A1, CYP19A1, CYP2D6, EGFR, EIF4E, EIF5, ERBB2, ESR1, ESR2,
FGFR2, GSTP1, HFE, HIF1A, HOXD10, HSD17B1, HTC2, IGF1, LMNA, MIB1, MIR145, MIR493, MIR497, MKI67, MMP9, NAT1, PALB2, PGR, PIK3CA, PRL, PSEN2, PTEN, RAD51B, RNF4, SULT1A1,
TAS2R64P, TFF1, THY1, TMSB4Y, TOX3, TP53, VEGFA
